Gene set: Regulation of Programmed Cell Death (GO:0043067)
Species: Homo sapiens
Database: Enrichr library GO Biological Process 2026
Set type: genes annotated to a Gene Ontology biological process
Resource: http://www.geneontology.org/

Genes (204):
BNIP3, VCP, LRP8, DDB1, BIK, SOX9, EPC2, FBXL7, PDCD5, SLC39A7, HS1BP3, USP42, POU4F1, DAPK3, ZDHHC17, ANP32E, ALK, PLSCR3, CCNL2, SEPTIN4, BMP4, PIK3CA, USP17L24, BEX2, SKP2,
USP17L12, EP400, RIPK3, LGALS1, BRD8, MBTD1, RIPK1, BNIP3L, MAP3K20, STAT1, CTSB, USP17L8, NF2, JAK3, TP73, USP36, CRYAB, ASAH1, PEPD, USP17L7, USP17L22, TRAF2, CLU, NAE1, TM7SF3,
ANP32A, KAT5, HSP90AA1, DAPK2, LCMT1, MALT1, ETS1, RBX1, RARG, TP63, TNFSF9, ACTN4, NOP53, USP17L17, WFS1, CDK11B, SIRT1, ACTB, MADD, BIRC7, MEAF6, CDK11A, DAXX, LRRK2, BCAR1,
MRGBP, CASP6, CDK5, ACTN1, GLS2, NTRK1, USP17L15, NUP62, TNFRSF25, TGM2, RAF1, PHB1, GAS1, CREB3, FBXO11, DAPK1, TSC22D1, CITED1, AGT, TIGAR, PRDX2, USP17L2, MCL1, USP17L13, TP53,
RTKN, ALPK2, TMEM109, PLK5, SKP1, APEX1, HTATIP2, PINK1, YEATS4, RUVBL1, STK26, VPS72, REST, BCL2L11, MORF4L1, SARM1, CUL1, XIAP, NME1, FLT3, PSMC5, FBXL18, BRMS1, HIP1R, TOX3,
TARDBP, CXCL10, DIABLO, NTF3, RUVBL2, USP17L18, MECOM, USP17L5, BIRC2, ACTN3, DMAP1, CD3E, USP17L11, MORF4L2, CUL4A, TRRAP, IRF3, PHLPP1, APAF1, JAK2, USP17L10, KHDRBS1, IFT57, FAS, TOMM70,
RBM25, KRAS, AKT1, RTN4, AKT1S1, BIRC3, ING3, MOAP1, USP17L21, USP17L20, POU4F2, AMIGO2, TPT1, HIP1, TNFRSF10B, USP17L1, CCNL1, CUL4B, CALR, PAX8, EPC1, DDX42, TRIM24, ACTN2, MARK4,
IKZF3, SLK, DPP9, BAX, FBXO10, USP17L3, ATM, USP17L19, ACTL6A, ACER3, KANK2, PAX2, BECN1, ZBTB7A, BCL2L2, DCAF10, MAGED1, NAIP, BCL3, ACER2, RPS3, ANP32B, USP17L4, RSL1D1, DYNAP,
TNF, DPP8, XPNPEP1, HAX1
